Organism: Homo sapiens
Source: MSigDB 2026.2.Hs, BioCarta pathways

Members (16):
MAP2K1, F2, MAPK3, RAF1, HRAS, TBXAS1, PRKCA, PLA2G4A, MAPK1, F2R, PRKCB, SYK, PLCB1, ITGB1, PTGS1, F2RL3

Gene list: BIOCARTA_SPPA_PATHWAY
Aspirin Blocks Signaling Pathway Involved in Platelet Activation. Activation of the protease-activated GPCRs in platelets contributes to platelet activation in clotting. The protease-activated receptors PAR1 and PAR4 are cleaved by the protease thrombin, releasing a tethered peptide ligand that activates the receptor and triggers intracellular calcium release. Platelets from mice lacking the PAR4 gene are not activated by thrombin and are impaired in clotting, supporting the importance of thrombin signaling through PAR4 in clotting. Human platelets express both PAR1 and PAR4, with PAR1 playing a more dominant role in clotting in humans. Calcium release induced by PARs activates PKC, modulating integrin alpha IIB beta 3 (glycoprotein IIb/IIIa) and opening integrin ligand binding sites to contribute to platelet aggregation. Intracellular calcium increases induced by thrombin activates phospholipase A2, liberating arachidonic acid, the first step in prostaglandin and thromboxane biosynthesis. Ras/Map kinase activation by the PAR receptors also activates phospholipase A2. The activation of PAR-induced platelet aggregation is inhibited by aspirin, indicating that thromboxane production induced by PAR signaling contributes to platelet activation. Arachidonic acid is converted to the prostaglandin PGG2 by the enzyme Cox-1 in platelets, and Cox-1 is inhibited by aspirin, reducing thromboxane A2 production by platelets. Thromboxane is a potent vasoconstrictor and platelet activator, so inhibition of Cox-1 in platelets by aspirin may explain some of the cardioprotective actions of aspirin.
